Organism: Caenorhabditis elegans
Source: TFLink, small-scale evidence

Targets (1):
- lin-48 (Transcription factor ovo-like homolog lin-48): inferred by curator [ORegAnno]; PMID 16310763, 26578589

Transcription factor: ces-2 (Transcription factor ces-2)
